Relations of Homo sapiens MPP1 in curated interaction databases, through Pathway Commons

MPP1 interacts with ABCC4 (IntAct/BioGRID) [PMID 29146910]; ACER1 (IntAct/BioGRID) [PMID 32296183]; ACER2 (IntAct/BioGRID) [PMID 32296183]; AGFG1 (IntAct/BioGRID) [PMID 26496610]; AGPAT3 (IntAct/BioGRID) [PMID 32296183]; AMOTL2 (IntAct/BioGRID/HPRD) [PMID 16189514]; AP2M1 (IntAct/BioGRID) [PMID 32296183]; APH1A (IntAct/BioGRID) [PMID 32296183]; ATP5F1C (IntAct/BioGRID/HPRD) [PMID 16169070]; ATRAID (IntAct/BioGRID) [PMID 32296183]; BCAR1 (BioGRID) [PMID 33001583]; BDH2 (BioGRID) [PMID 33961781]; BSG (BioGRID) [PMID 34709727]; CAPN12 (BioGRID) [PMID 33961781]; CEACAM16 (BioGRID) [PMID 33961781]; CFTR (IntAct) [PMID 36012204]; CLSPN (IntAct/BioGRID) [PMID 26496610]; COL10A1 (IntAct/BioGRID) [PMID 28514442, 33961781]; DERL2 (IntAct/BioGRID) [PMID 32296183]; DGAT2L6 (IntAct/BioGRID) [PMID 32296183]; DIRAS3 (BioGRID) [PMID 34079125]; DKC1 (IntAct/BioGRID) [PMID 26496610]; DLG4 (IntAct/BioGRID) [PMID 21653829]; DNPEP (IntAct/BioGRID) [PMID 25416956, 32296183]; EEIG2 (IntAct/BioGRID) [PMID 26496610].
MPP1 interacts with EFHD1 (BioGRID) [PMID 35831314]; EGFR (IntAct/BioGRID) [PMID 35384245]; ERBIN (BioGRID) [PMID 15123239]; FAM13A (IntAct/BioGRID) [PMID 26496610]; FGFR3 (IntAct) [PMID 32814053]; FGFR4 (IntAct/BioGRID) [PMID 35384245]; FN1 (IntAct/BioGRID) [PMID 19738201]; FXR2 (IntAct/BioGRID) [PMID 21653829]; G3BP1 (IntAct/BioGRID) [PMID 26496610]; GADD45A (IntAct/BioGRID) [PMID 21900206]; GPRASP3 (IntAct/BioGRID) [PMID 32296183]; GSK3B (IntAct/BioGRID) [PMID 21900206]; GSN (IntAct) [PMID 32814053]; GYPC (IntAct) [PMID 9305870, 17572384]; HDAC2 (IntAct/BioGRID) [PMID 26496610]; HNF4A (BIND) [PMID 14988562]; HNRNPD (BioGRID) [PMID 15231747]; HRAS (BioGRID) [PMID 30442766]; HSCB (IntAct/BioGRID) [PMID 28380382]; HTT (IntAct/BioGRID) [PMID 28514442, 33961781]; ID1 (IntAct/BioGRID) [PMID 26496610]; INCA1 (IntAct/BioGRID) [PMID 32296183]; JUN (IntAct) [PMID 25609649]; KCNA4 (BioGRID) [PMID 33961781]; KCNK3 (IntAct) [PMID 36012204].
MPP1 interacts with KLHL12 (IntAct/BioGRID) [PMID 25416956, 32296183]; KRAS (BioGRID) [PMID 30442766, 30639242, 34079125]; LAMP2 (BioGRID) [PMID 34079125]; LYN (BioGRID) [PMID 34079125]; MAGOHB (IntAct/BioGRID) [PMID 26496610]; MAP3K20 (IntAct/BioGRID) [PMID 21900206]; MARCKS (BioGRID) [PMID 34079125]; MEOX2 (BioGRID) [PMID 32296183]; METTL3 (IntAct/BioGRID) [PMID 26496610]; MRPS15 (IntAct/BioGRID) [PMID 26496610]; MRPS26 (IntAct/BioGRID) [PMID 26496610]; MYH11 (IntAct/BioGRID) [PMID 28514442, 33961781]; MYH4 (BioGRID) [PMID 33961781]; NAF1 (IntAct/BioGRID) [PMID 26496610]; NCBP1 (IntAct/BioGRID) [PMID 26496610]; NHLRC2 (BioGRID) [PMID 30397336]; NR1H2 (IntAct/BioGRID) [PMID 21900206]; NR2C2 (BioGRID) [PMID 30463901]; NRAS (BioGRID) [PMID 30442766]; OGT (BioGRID) [PMID 32994395]; OPTN (IntAct/BioGRID) [PMID 21903422]; PAQR8 (IntAct/BioGRID) [PMID 32296183]; PLEKHA4 (BioGRID) [PMID 31091453]; PRDX1 (IntAct/BioGRID) [PMID 26496610]; PRDX2 (IntAct/BioGRID) [PMID 26496610].
MPP1 interacts with PRDX5 (IntAct/BioGRID) [PMID 26496610]; PRIMPOL (IntAct/BioGRID) [PMID 32296183]; PRPS2 (BioGRID) [PMID 33961781]; PTEN (BioGRID) [PMID 37839992]; RNF31 (BioGRID) [PMID 27545878]; RPRM (IntAct/BioGRID) [PMID 32296183]; RPS6KA1 (IntAct/BioGRID) [PMID 21900206]; RPS6KA2 (BioGRID) [PMID 31678930]; RPS6KA6 (IntAct/BioGRID) [PMID 21900206]; SARNP (IntAct/BioGRID) [PMID 26496610]; SGSM2 (IntAct/BioGRID/HPRD) [PMID 16169070]; SKP1 (BioGRID) [PMID 33961781]; SLC35E1 (IntAct/BioGRID) [PMID 32296183]; SMN1 (IntAct/BioGRID) [PMID 21900206]; SMN2 (IntAct/BioGRID) [PMID 21900206]; SRP9 (BioGRID) [PMID 35271311]; SRSF10 (IntAct/BioGRID) [PMID 26871637]; STAU1 (BioGRID) [PMID 36232890]; STK3 (IntAct/BioGRID) [PMID 21900206]; STK38 (BioGRID) [PMID 26344197]; STUB1 (IntAct/BioGRID/HPRD) [PMID 16169070]; SYNGR3 (IntAct/BioGRID) [PMID 32296183]; TAF1B (IntAct/BioGRID) [PMID 26496610]; TAF9B (IntAct/BioGRID) [PMID 26496610]; TIPARP (BioGRID) [PMID 35439318].
MPP1 interacts with TK1 (IntAct/BioGRID) [PMID 21900206]; TMEM17 (IntAct/BioGRID) [PMID 26638075]; TMEM239 (IntAct/BioGRID) [PMID 32296183]; TNFRSF10A (BioGRID) [PMID 33961781]; TRIM55 (BioGRID) [PMID 31391242]; TRIM63 (IntAct/BioGRID) [PMID 31391242]; TRPS1 (BioGRID) [PMID 33961781]; USP21 (BioGRID) [PMID 27621083]; UXT (IntAct/BioGRID) [PMID 32296183]; XXYLT1 (BioGRID) [PMID 33961781]; ZNF287 (BioGRID) [PMID 33961781]; ZNF584 (BioGRID) [PMID 33961781]; ZNF639 (IntAct/BioGRID) [PMID 32296183].
MPP1 is in a complex with EPB41 (CORUM) [PMID 10831591]; GYPC (CORUM) [PMID 10831591].